Increased Susceptibility To Bacterial Infection Induced Morbidity/Mortality MP:0009788
Mus musculus, Enrichr library MGI Mammalian Phenotype Level 4 2024

Set type: genes associated with a phenotype
Resource: http://www.informatics.jax.org/

Genes (83):
- Ace2 (angiotensin converting enzyme 2)
- Adamdec1 (ADAM-like, decysin 1)
- Adh5 (alcohol dehydrogenase 5 (class III), chi polypeptide)
- Aicda (activation-induced cytidine deaminase)
- Ank1 (ankyrin 1, erythroid)
- Apcs (amyloid P component, serum)
- Ash1l (ASH1 like histone lysine methyltransferase)
- Btk (Bruton agammaglobulinemia tyrosine kinase)
- C3 (complement component 3)
- C4a (complement C4A)
- Camp (cathelicidin antimicrobial peptide)
- Cav1 (caveolin 1, caveolae protein)
- Cblif (cobalamin binding intrinsic factor)
- Cd1d1 (CD1d1 antigen)
- Cd274 (CD274 antigen)
- Cd47 (CD47 antigen (Rh-related antigen, integrin-associated signal transducer))
- Cftr (CF transmembrane conductance regulator)
- Clec12a (C-type lectin domain family 12, member a)
- Clec4d (C-type lectin domain family 4, member d)
- Copg1 (coatomer protein complex, subunit gamma 1)
- Cx3cr1 (C-X3-C motif chemokine receptor 1)
- Cr2 (complement receptor 2)
- Elane (elastase, neutrophil expressed)
- Fbxo7 (F-box protein 7)
- Fcna (ficolin A)
- Fpr1 (formyl peptide receptor 1)
- Gbp7 (guanylate binding protein 7)
- Gpr15 (G protein-coupled receptor 15)
- Gsdma (gasdermin A)
- Hamp (hepcidin antimicrobial peptide)
- Hrh1 (histamine receptor H1)
- Ifit2 (interferon-induced protein with tetratricopeptide repeats 2)
- Ifnar1 (interferon (alpha and beta) receptor 1)
- Ifng (interferon gamma)
- Ifngr1 (interferon gamma receptor 1)
- Il12b (interleukin 12b)
- Il17re (interleukin 17 receptor E)
- Il1b (interleukin 1 beta)
- Il1r1 (interleukin 1 receptor, type I)
- Il22 (interleukin 22)
- Il23a (interleukin 23, alpha subunit p19)
- Il6 (interleukin 6)
- Jak3 (Janus kinase 3)
- Lif (leukemia inhibitory factor)
- Lta (lymphotoxin A)
- Ltb (lymphotoxin B)
- Mapkapk2 (MAP kinase-activated protein kinase 2)
- Marchf2 (membrane associated ring-CH-type finger 2)
- MIR146A
- Msr1 (macrophage scavenger receptor 1)
- Muc5b (mucin 5, subtype B, tracheobronchial)
- Ncoa3 (nuclear receptor coactivator 3)
- Nfkb1 (nuclear factor of kappa light polypeptide gene enhancer in B cells 1, p105)
- Nfkbia (nuclear factor of kappa light polypeptide gene enhancer in B cells inhibitor, alpha)
- Nlrc4 (NLR family, CARD domain containing 4)
- Nos3 (nitric oxide synthase 3, endothelial cell)
- Pglyrp1 (peptidoglycan recognition protein 1)
- Pias1 (protein inhibitor of activated STAT 1)
- Pilra (paired immunoglobin-like type 2 receptor alpha)
- Pklr (pyruvate kinase liver and red blood cell)
- Psmb10 (proteasome (prosome, macropain) subunit, beta type 10)
- Rhbdf2 (rhomboid 5 homolog 2)
- Rorc (RAR-related orphan receptor gamma)
- Cd36 (CD36 molecule)
- SERPINB1
- Slc29a3 (solute carrier family 29 (nucleoside transporters), member 3)
- SLFN12
- Snx8 (sorting nexin 8)
- Sp140 (Sp140 nuclear body protein)
- Stat1 (signal transducer and activator of transcription 1)
- Stat4 (signal transducer and activator of transcription 4)
- Stk38 (serine/threonine kinase 38)
- Tbk1 (TANK-binding kinase 1)
- Tfeb (transcription factor EB)
- Tfpi2 (tissue factor pathway inhibitor 2)
- Tlr2 (toll-like receptor 2)
- Tnf (tumor necrosis factor)
- Tnfrsf1a (tumor necrosis factor receptor superfamily, member 1a)
- Trim8 (tripartite motif-containing 8)
- Trpm2 (transient receptor potential cation channel, subfamily M, member 2)
- Trpv2 (transient receptor potential cation channel, subfamily V, member 2)
- Usp18 (ubiquitin specific peptidase 18)
- ZNF292
